# Pontocerebellar hypoplasia type 3

Organism: Homo sapiens
Source: Orphanet rare diseases and associated genes

A rare, genetic form of pontocerebellar hypoplasia (PCH) characterized by neocortical and pontocerebellar hypoplasia with pons and cerebellum equally affected and that clinically manifests with neonatal hypotonia and impaired swallowing followed by seizures, optic atrophy and short stature from infancy onward. Movement disorders, as seen in other forms of PCH, are absent.

Associated genes (1):
- PCLO (piccolo presynaptic cytomatrix protein): disease-causing germline mutation(s), PMID:25832664

Identifier: ORPHA:97249
Parent terms: is a Pontocerebellar hypoplasia; is a Syndromic hereditary optic neuropathy
